Gene list: PMC5364060-NIHMS808256-supplement-supp table1.xlsx-ST1b-G2M Pathways Up - Genes-PI3K AKT MTOR Signaling
Species: Homo sapiens
Database: Enrichr library Rummagene signatures
Study: PMC5364060
Set type: gene sets mined from supplementary tables of open-access papers
Resource: https://rummagene.com/

Labelled up (32):
ACTR3, AP2M1, CDKN1A, ACTR2, TNFRSF1A, NCK1, THEM4, CAB39L, SFN, PRKAR2A, PLA2G12A, RPS6KA3, DUSP3, ITPR2, MAPK1, CLTC, VAV3, GSK3B, PIK3R3, RALB, SMAD2, RAF1, CDKN1B, CFL1, RIPK1,
YWHAB, MKNK1, PPP1CA, MAPK9, CDK2, ACACA, UBE2D3
